# fatty acid metabolic process

Organism: Sus scrofa
Source: Gene Ontology annotations
Aspect: biological process
Evidence codes: IBA biological aspect of ancestor; IEA electronic annotation; ISS sequence or structural similarity

The chemical reactions and pathways involving fatty acids, aliphatic monocarboxylic acids liberated from naturally occurring fats and oils by hydrolysis.

Genes annotated directly (2):
- CPT1B (carnitine palmitoyltransferase 1B): involved in, IBA; ISS
- MECR (mitochondrial trans-2-enoyl-CoA reductase): involved in, IBA; IEA

Genes annotated directly: involved in, IBA (10):
A0A8W4FAB6, LOC100515185, DECR2, BAAT, ACBD7, CPT1A, ACSF2, CPT1C, ACBD4, HSD17B10

Genes annotated directly: involved in, IEA (31):
- AACS (acetoacetyl-CoA synthetase)
- ACAD9 (acyl-CoA dehydrogenase family member 9)
- ACADSB (acyl-CoA dehydrogenase short/branched chain)
- ACOT11 (acyl-CoA thioesterase 11)
- ACOT12 (acyl-CoA thioesterase 12)
- ACOX1 (acyl-CoA oxidase 1)
- ACOX2 (acyl-CoA oxidase 2)
- ACOX3 (acyl-CoA oxidase 3, pristanoyl)
- ACOXL (acyl-CoA oxidase like)
- ACSF3 (acyl-CoA synthetase family member 3)
- ACSL1 (acyl-CoA synthetase long chain family member 1)
- ACSL5 (acyl-CoA synthetase long chain family member 5)
- ACSL6 (acyl-CoA synthetase long chain family member 6)
- ALKBH7 (alkB homolog 7)
- ANGPTL3 (angiopoietin like 3)
- CRAT (carnitine O-acetyltransferase)
- CROT (carnitine O-octanoyltransferase)
- CRYL1 (crystallin lambda 1)
- CYP2E1 (cytochrome P450 family 2 subfamily E member 1)
- EHHADH (enoyl-CoA hydratase and 3-hydroxyacyl CoA dehydrogenase)
- FASN (fatty acid synthase)
- GGT5 (gamma-glutamyltransferase 5)
- HADH (hydroxyacyl-CoA dehydrogenase)
- HADHA (hydroxyacyl-CoA dehydrogenase trifunctional multienzyme complex subunit alpha)
- LPL (lipoprotein lipase)
- MATCAP2 (microtubule associated tyrosine carboxypeptidase 2)
- NAAA (N-acylethanolamine acid amidase)
- OLAH (oleoyl-ACP hydrolase)
- PEDS1 (plasmanylethanolamine desaturase 1)
- PNPLA8 (patatin like phospholipase domain containing 8)
- SGPL1 (sphingosine-1-phosphate lyase 1)

Further genes annotated to more specific terms (145):
CYP2D6, AUH, PNLIP, HACD2, CYP2C297, PEX2, ECH1, BDKRB1, PNLIPRP3, ELOVL7, CPT2, ELOVL1, ABCD1, AKR1C3, PTGR1, GLYATL2, PTGR2, CBR4, MCAT, DAGLA, FADS2, ABHD1, PTGES3, GPX4, PCCB,
HAO1, EPHX1, TECR, FADS3, ALOXE3, CHKB, CYP2B6B, ACOT6, LOC100522569, CYP2G2, ACSM4, SLC27A6, ACSL4, ACADS, ADIPOR1, ABCD4, SCD, ECHS1, PLA2G1B, FAAH, HACL1, SLC27A1, HSD17B4, ABHD2, HACD1,
FADS1, TECRL, ACOT8, SLC27A5, LPIN2, ACAD10, ACADVL, MGLL, TNFRSF1A, AKR1C1, DECR1, ACLY, OXSM, MTLN, PTGIS, GPX1, HACD4, ECI1, A0A286ZVQ0, ABCD3, HADHB, ACSBG2, CYP2U1, ADTRP, CYP4V2,
PRXL2B, PNLIPRP2, CYP2C33, MIF, ELOVL5, PTGS2, ALOX12B, PCCA, PHYH, ACACA, ACACB, ELOVL6, PTGDS, HAO2, ACSL3, ABHD3, CYP2F1, PNPLA3, GCDH, ACADM, PNLIPRP1, ETFB, LOC100510957, LIPC, HTD2,
PTGES2, BDH2, HSD17B8, ECI2, LOC100739163, ACADL, PTGS1, ACSBG1, ACSM3, ALOX12, ALOX5, SLC27A3, AKR1C2, HACD3, CYP2C42, ADH4, CES1, ALOX15B, CYP1B1, PPARD, AKR1B1, LOC100739741, SLC27A4, LIAS, LIPG,
OTOL1, ALOX15, ELOVL3, TBXAS1, ACSM5, NDUFAB1, ABCD2, PLA2G2F, ELOVL4, LOC100736962, CD74, LPIN3, ELOVL2, CYP2C301, SLC27A2, HPGDS, MLYCD, ACAD11, LTC4S, CTHRC1

Identifier: GO:0006631
Synonyms: fatty acid metabolism
Parent terms: is a lipid metabolic process; is a monocarboxylic acid metabolic process
Child terms with annotated genes: very long-chain fatty acid metabolic process (25); long-chain fatty acid metabolic process (61); fatty acid biosynthetic process (76); fatty acid catabolic process (55); lipoate metabolic process (1); lipoxygenase pathway (8); fatty acid oxidation (49); unsaturated fatty acid metabolic process (58); short-chain fatty acid metabolic process (6); medium-chain fatty acid metabolic process (9); methyl-branched fatty acid metabolic process (2)
